# PMC11996883-jci-135-181659-s295.pdf-62-ETV4_ETV4

Organism: Homo sapiens
Source: Harmonizome dataset Rummagene Transcription Factor Associations 2026
Set type: transcription factor
Association: gene-transcription factor associations from automated text-mining of biomedical literature
Measurement: association by text-mining

Genes (12):
PDGFRB, TFEB, MALT1, PRKCA, NUP214, MRTFA, IL3, FGR, NOTCH1, STAT6, RET, USP6

Study: PMC11996883
